# regulation of fatty acid transport

Organism: Homo sapiens
Source: Harmonizome dataset GO Biological Process Annotations
Set type: biological process
Association: gene-biological process associations from curated gene annotations
Measurement: association by literature curation

Any process that modulates the frequency, rate or extent of fatty acid transport. (Gene Ontology, GO_2000191)

Genes (25):
AKT2, P2RX7, TNFRSF11A, ACSL6, TNFSF11, ERFE, IL1B, CYP4F2, P2RX4, REPIN1, CYP4A11, SYK, EDN1, AKT1, IRS2, PLA2G6, THBS1, AGTR2, MAPK9, PLA2R1, MAP2K6, PLA2G10, MIF, OXT, NCOR1

Link: http://amigo.geneontology.org/amigo/term/GO:2000191
